# endopeptidase inhibitor activity

Organism: Homo sapiens
Source: miEAA, miRPathDB GO Molecular function mature

microRNAs (1):
- hsa-miR-335-5p
